GO term: positive regulation of glycoprotein biosynthetic process
Species: Bos taurus
Database: Gene Ontology annotations
Description: Any process that increases the rate, frequency, or extent of the chemical reactions and pathways resulting in the formation of a glycoprotein, a protein that contains covalently bound glycose (i.e. monosaccharide) residues; the glycose occurs most commonly as oligosaccharide or fairly small polysaccharide but occasionally as monosaccharide.
Identifier: GO:0010560
Parent terms: is a positive regulation of macromolecule biosynthetic process; is a regulation of glycoprotein biosynthetic process; is a positive regulation of glycoprotein metabolic process
Regulates: positively regulates glycoprotein biosynthetic process
Child terms with annotated genes: positive regulation of amyloid precursor protein biosynthetic process (2); positive regulation of proteoglycan biosynthetic process (2); positive regulation of protein O-linked glycosylation (2)
Aspect: biological process
Evidence codes: IEA electronic annotation; ISS sequence or structural similarity

Genes annotated directly (2):
- CHP1 (calcineurin like EF-hand protein 1): involved in, ISS
- IGF1 (insulin like growth factor 1): involved in, IEA

Further genes annotated to more specific terms (4):
- CTNNB1 (catenin beta 1)
- RECK (reversion inducing cysteine rich protein with kazal motifs)
- PXYLP1 (2-phosphoxylose phosphatase 1)
- ABCA2 (ATP binding cassette subfamily A member 2)
